NANOG-18700969-MESC-mouse
Mus musculus (genes given as human orthologs), Harmonizome dataset ChEA Transcription Factor Binding Site Profiles

Study: PMID:18700969
Set type: transcription factor binding site profile
Association: gene-transcription factor binding site profile associations from low-throughput or high-throughput transcription factor functional studies
Measurement: association by data aggregation

Genes (272):
BMI1, STAT4, SLC7A3, RELA, NEUROD1, FGFBP1, B3GNT7, SPP1, TNFRSF19, PHC1, PNPLA3, POLD3, ITFG2, ID3, PDLIM1, NIBAN2, ABCG1, RCN1, NSMAF, VLDLR, TUBA4B, KCTD9, MAP6, CDK2AP2, TMEM109,
RALGPS2, LURAP1L, BCL2L1, SOD2, GSTT1, HMGA2, MOB4, STAMBPL1, TPD52, HSPB1, CSRNP3, EPHB4, LRRN4, SYNCRIP, FUNDC1, TIAM1, OOEP, NCOA5, SYCP3, ENAH, TRIB2, FRAT2, RPIA, PTGFRN, PRSS50,
PRSS8, ZBTB18, NCAM1, YIPF5, NGFR, ECHS1, STK38L, SCD, FCHO2, PTCH1, IRGM, CLPB, PARVB, MCF2, TYMP, POLR3GL, DRC8, OS9, HCK, ITPKA, DCUN1D3, PCYT1B, TCL1A, DIDO1, PCDH8,
RBPJ, GNG3, SLC7A7, EMB, ADH7, ABCB1, GGPS1, CHCHD10, AP1S2, LRRC28, ARL6IP5, SNAI1, GTF3C6, FUT9, FIGNL1, TM9SF3, KIF1B, DNMT3L, GRSF1, KAT6B, ZFHX3, IPMK, IGF2, CYYR1, UNC5B,
GSTA4, ARRB1, KIT, SLC2A3, PAX6, SALL4, BANF1, HOXA1, UPP1, SERINC5, BTLA, SHROOM3, SLIT2, SCARB2, FZD5, RLIM, HSDL2, MTSS1, JARID2, MAP3K3, PPP1R10, RHBDD2, CALCA, IFITM2, GBX2,
DLL1, LDHB, ACP6, DPP4, MSANTD3, SLC46A3, BPHL, ENC1, TSPAN9, MLEC, NCOA3, ITGA3, SH3GL2, ACTN3, COMMD3, C9orf152, LPAR4, SOX12, ADAM23, LBR, SLC25A40, ZWINT, SLC4A2, PMAIP1, RHOB,
SNAPC3, THOC1, LAPTM4B, AMFR, COBL, CACHD1, KIAA2013, FBXW11, H1-2, CHMP2A, ID1, ZNF296, FAM162A, RPAP1, TMSB10, NTAN1, DPPA3, ANKRD6, SLC6A15, CRADD, ENO1, AKAP12, NOCT, HARS2, LRPAP1,
MOB2, WWTR1, RBBP7, IMPACT, HNRNPF, VANGL1, PCNT, BAHCC1, HEXB, GJA1, NEFL, FN1, IFITM1, RRAS, PLPP1, RB1, RMND5B, ERAS, SLC39A4, CSNK1A1, TPRKB, BPNT1, TUBB2B, BCOR, STAG3,
IGFBP2, HMGN5, SALL1, SLC68A1, FSCN1, DDX28, GLUL, SQSTM1, FGD1, TMEM208, ETV5, CSNK2A1, CNTFR, CYP1B1, TMEM60, VIM, OAS1, ASB1, CRYZL1, DUSP4, CDX2, NR0B1, ZSWIM1, SUB1, DYNLT2,
STK35, CLMB, SNX13, SPRY4, DAB1, GADD45G, MYCL, ANP32A, HS6ST2, ELOA, SOCS3, F11R, EPHX2, CD38, DNAJC6, MSX2, CCN1, DDAH1, ADAM17, EEFSEC, PDGFA, TUBB4B, MICU1, NANP, MICAL1,
SLC25A36, THBS2, GJB3, SFRP1, CCNG2, SLC16A1, BCAT1, PRMT8, LRRC2, CDS1, COL18A1, DCTN5, IGF2BP2, ZNF22, PPHLN1, HDC, SUSD6, SULF2, NOTCH4, NECTIN3, DUSP6, LPAR6
